# protein phosphatase type 1 complex

Organism: Saccharomyces cerevisiae S288C
Source: Gene Ontology annotations
Aspect: cellular component
Evidence codes: IBA biological aspect of ancestor; IDA direct assay; IEA electronic annotation; IPI physical interaction; ISA sequence alignment; TAS traceable author statement

A protein complex that possesses magnesium-dependent protein serine/threonine phosphatase (AMD phosphatase) activity, and consists of a catalytic subunit and one or more regulatory subunits that dictates the phosphatase's substrate specificity, function, and activity.

Genes annotated directly (13):
- BNI4 (Bni4p): part of, IPI PMID:12529424
- BUD14 (protein phosphatase regulator BUD14): part of, IPI PMID:16107882
- FIN1 (Fin1p): part of, IPI with GLC7 PMID:19948764
- GAC1 (protein phosphatase regulator GAC1): part of, IDA PMID:11459182; IDA PMID:8289829; IBA
- GIP1 (protein phosphatase regulator GIP1): part of, IPI with GLC7 PMID:9584086
- GIP2 (Gip2p): part of, IPI with GLC7 PMID:8754819; IBA
- GLC7 (type 1 serine/threonine-protein phosphatase catalytic subunit GLC7): part of, IPI PMID:10648618; IDA PMID:11459182; IPI PMID:12529424; IPI PMID:16107882; 5 more
- PIG1 (protein phosphatase regulator PIG1): part of, IBA; ISA PMID:9046081
- PIG2 (putative protein phosphatase regulator PIG2): part of, IBA
- REG1 (protein phosphatase regulator REG1): part of, TAS PMID:10454550; IPI PMID:10648618
- REG2 (protein phosphatase regulator REG2): part of, IPI PMID:27107116; IPI with GLC7 PMID:8649403
- SDS22 (type 1 protein phosphatase-activating protein SDS22): part of, IDA PMID:10775415; IPI PMID:17142459
- YPI1 (type 1 protein phosphatase-activating protein YPI1): part of, IPI PMID:17142459

Further genes annotated to more specific terms (1):
- CSS1 (Css1p)

Identifier: GO:0000164
Parent terms: is a protein serine/threonine phosphatase complex; part of cytoplasm
Child terms with annotated genes: PTW/PP1 phosphatase complex (1)
